Compound: varenicline
Species: Homo sapiens
Database: DrugCentral

Targets (9):
- CHRNA4 (cholinergic receptor nicotinic alpha 4 subunit): agonist; mechanism of action; pKi 9.398; ion channel
- CHRNA3 (cholinergic receptor nicotinic alpha 3 subunit): pKi 7.066; ion channel
- CHRNB2 (cholinergic receptor nicotinic beta 2 subunit): agonist; mechanism of action; pKi 9.398; ion channel
- CHRND (cholinergic receptor nicotinic delta subunit): pKi 5.09; ion channel
- CHRNB1 (cholinergic receptor nicotinic beta 1 subunit): pKi 5.09; ion channel
- CHRNB4 (cholinergic receptor nicotinic beta 4 subunit): pKi 7.066; ion channel
- CHRNG (cholinergic receptor nicotinic gamma subunit): pKi 5.09; ion channel
- CHRNA7 (cholinergic receptor nicotinic alpha 7 subunit): pKi 6.9; ion channel
- CHRNA1 (cholinergic receptor nicotinic alpha 1 subunit): pKi 5.09; ion channel
